PMC10243915-uxad037 Suppl Supplementary Table s1a.pdf-598-MAPK10 MAPK10
Homo sapiens, Enrichr library Rummagene kinases

Study: PMC10243915
Set type: gene sets mined from supplementary tables of open-access papers
Resource: https://rummagene.com/

Genes (25):
- PTPRA (protein tyrosine phosphatase receptor type A)
- PABIR3 (PABIR family member 3)
- PMF1-BGLAP (PMF1-BGLAP readthrough)
- MAPK7 (mitogen-activated protein kinase 7)
- YEATS4 (YEATS domain containing 4)
- PHOSPHO1 (phosphoethanolamine/phosphocholine phosphatase 1)
- NRBF2 (nuclear receptor binding factor 2)
- GALNS (galactosamine (N-acetyl)-6-sulfatase)
- HLA-DQB2 (major histocompatibility complex, class II, DQ beta 2)
- EBI3 (Epstein-Barr virus induced 3)
- LTB (lymphotoxin beta)
- DOCK6 (dedicator of cytokinesis 6)
- HLA-DQB1 (major histocompatibility complex, class II, DQ beta 1)
- HES1 (hes family bHLH transcription factor 1)
- ARL4D (ARF like GTPase 4D)
- RPL10L (ribosomal protein L10 like)
- RNGTT (RNA guanylyltransferase and 5'-phosphatase)
- FHL3 (four and a half LIM domains 3)
- PNO1 (partner of NOB1 homolog)
- PDCL3 (phosducin like 3)
- MKRN2 (makorin ring finger protein 2)
- STXBP2 (syntaxin binding protein 2)
- CHST12 (carbohydrate sulfotransferase 12)
- PMF1 (polyamine modulated factor 1)
- TOM1 (target of myb1 membrane trafficking protein)
